# SLC10A6

Organism: Homo sapiens
Source: miEAA, miRTarBase mature

microRNAs (104):
hsa-miR-1253, hsa-miR-1255a, hsa-miR-1255b-5p, hsa-miR-1273h-5p, hsa-miR-1281, hsa-miR-1288-5p, hsa-miR-1304-3p, hsa-miR-1307-3p, hsa-miR-1343-3p, hsa-miR-1343-5p, hsa-miR-149-3p, hsa-miR-193a-3p, hsa-miR-193b-3p, hsa-miR-219b-3p, hsa-miR-23a-5p, hsa-miR-23b-5p, hsa-miR-25-5p, hsa-miR-302f, hsa-miR-30b-3p, hsa-miR-30c-1-3p, hsa-miR-30c-2-3p, hsa-miR-3116, hsa-miR-3122, hsa-miR-3150a-3p, hsa-miR-3160-3p,
hsa-miR-3175, hsa-miR-3190-5p, hsa-miR-3197, hsa-miR-3202, hsa-miR-3614-5p, hsa-miR-3672, hsa-miR-3675-3p, hsa-miR-3689a-3p, hsa-miR-3689b-3p, hsa-miR-3689c, hsa-miR-383-3p, hsa-miR-3913-5p, hsa-miR-3926, hsa-miR-3929, hsa-miR-4434, hsa-miR-4463, hsa-miR-4478, hsa-miR-4485-5p, hsa-miR-4487, hsa-miR-450a-1-3p, hsa-miR-4516, hsa-miR-4533, hsa-miR-455-3p, hsa-miR-4638-5p, hsa-miR-4649-3p,
hsa-miR-4667-5p, hsa-miR-4684-5p, hsa-miR-4700-5p, hsa-miR-4722-5p, hsa-miR-4728-5p, hsa-miR-4768-3p, hsa-miR-4772-3p, hsa-miR-4786-5p, hsa-miR-485-5p, hsa-miR-490-3p, hsa-miR-548s, hsa-miR-558, hsa-miR-5703, hsa-miR-619-3p, hsa-miR-6499-3p, hsa-miR-6500-3p, hsa-miR-6513-5p, hsa-miR-6516-5p, hsa-miR-658, hsa-miR-660-3p, hsa-miR-665, hsa-miR-6741-3p, hsa-miR-6742-3p, hsa-miR-6744-5p, hsa-miR-6763-5p,
hsa-miR-6765-5p, hsa-miR-6771-3p, hsa-miR-6779-5p, hsa-miR-6780a-5p, hsa-miR-6783-3p, hsa-miR-6785-5p, hsa-miR-6788-5p, hsa-miR-6791-3p, hsa-miR-6799-5p, hsa-miR-6808-5p, hsa-miR-6825-5p, hsa-miR-6829-3p, hsa-miR-6852-5p, hsa-miR-6864-3p, hsa-miR-6883-5p, hsa-miR-6884-5p, hsa-miR-6890-3p, hsa-miR-6893-5p, hsa-miR-7106-5p, hsa-miR-7112-5p, hsa-miR-7160-5p, hsa-miR-769-5p, hsa-miR-7977, hsa-miR-8087, hsa-miR-8089,
hsa-miR-887-5p, hsa-miR-939-3p, hsa-miR-939-5p, hsa-miR-940
